Disease: dystrophies primarily involving the retinal pigment epithelium
Species: Danio rerio
Database: Alliance of Genome Resources disease annotations
Identifier: DOID:14252
Parent terms: is a fundus dystrophy
Child terms with annotated genes: patterned macular dystrophy (6)
Evidence codes: IEA electronic annotation

Associated genes (1):
- cryba1a (crystallin, beta A1a): implicated via orthology, IEA based on Cryba1 (Rno)

Further genes annotated to more specific terms (6):
- mapkapk3 (MAPK activated protein kinase 3)
- ctnna1 (catenin alpha 1)
- htra1b (HtrA serine peptidase 1b)
- htra1a (HtrA serine peptidase 1a)
- prph2a (peripherin 2a (retinal degeneration, slow))
- prph2b (peripherin 2b (retinal degeneration, slow))
